Organism: Homo sapiens
Source: Harmonizome
disease gene evidence scores by integrating experimental data (GWAS)

## cholestasis
Genes: UBL3, CALCOCO1

## intestinal cancer
A gastrointestinal system cancer that is located_in the intestine. (Human Disease Ontology, DOID_10155)
Genes: KIF16B, TAC1, ITGA1, SLC12A2, FGF12, CDKAL1

## ovarian disease
Genes: PABPC1

## colon cancer
A colorectal cancer that is located_in the colon. (Human Disease Ontology, DOID_219)
Genes: TAC1, ITGA1

## agranulocytosis
Genes: MCPH1, ALPK1

## nephrotic syndrome
Xref MGI. (Human Disease Ontology, DOID_1184)
Genes: GPC5

## male infertility
Genes: PLCH2, PRMT6, NXPH2, CRACR2A

## myeloma
A bone marrow cancer that affects plasma cells in which abnormal plasma cells multiply uncontrollably in the bone marrow and occasionally in other parts of the body. (Human Disease Ontology, DOID_0070004)
Genes: DNAH11, ULK4, DTNB

## duodenal ulcer
Adding UMLS CUI for Curling Ulcer C0013295. (Human Disease Ontology, DOID_1724)
Genes: PSCA, ABO

## glioblastoma multiforme
An astrocytoma characterized by the presence of small areas of necrotizing tissue that is surrounded by anaplastic cells as well as the presence of hyperplastic blood vessels, and that has_material_basis_in abnormally proliferating cells derived_from multiple cell types including astrocytes and oligondroctyes. (Human Disease Ontology, DOID_3068)
Genes: SSBP2

## intracranial arteriosclerosis
Genes: SYK

## peptic ulcer disease
Genes: PSCA, ABO

## personality disorder
A disease of mental health that involve long-term patterns of thoughts and behaviors that cause serious problems with relationships and work. (Human Disease Ontology, DOID_1510)
Genes: LCA5

## disseminated intravascular coagulation
Genes: PROCR, DNAJC6, MYH7B, LINGO1, ELMO1, FRMD6

## impulse control disorder
A disease of mental health that involves a failure to resist an impulsive act or behaviour that may be harmful to self or others. (Human Disease Ontology, DOID_10937)
Genes: MT1A, FZD10, ATXN1

## aortic disease
An artery disease that is characterized by degeneration of the cells composing the aortic wall. (Human Disease Ontology, DOID_520)
Genes: FBN1, DAB2IP

## inner ear disease
Genes: RELN

## auditory system disease
Genes: RELN, IQGAP2, PTPRK

## bone structure disease
A bone disease that has_material_basis_in an abnormality in the location or function of the skeletal structure. (Human Disease Ontology, DOID_0080010)
Genes: LBX1, ADGRG6, CHL1

## long qt syndrome
An autosomal genetic disease that is characterized by delayed repolarization of the heart following a heartbeat increases the risk of episodes of torsade de pointes (TDP, a form of irregular heartbeat that originates from the ventricles). (Human Disease Ontology, DOID_2843)
Genes: SLC22A23, CTH, TSPYL4

## biliary tract cancer
A gastrointestinal system cancer that results_in malignant growth located_in the gallbladder or located_in the bile duct. (Human Disease Ontology, DOID_4607)
Genes: DCC, CNTN4, CAAP1, KIAA0825

## colorectal cancer
A large intestine cancer that is located_in the colon and/or located_in the rectum. (Human Disease Ontology, DOID_9256)
Genes: TAC1, ITGA1

## bone marrow cancer
A hematopoietic cancer that derives_from the blood-forming stem cells of the bone marrow. (Human Disease Ontology, DOID_4960)
Genes: JAK2, DNAH11, ULK4, TIGD4, DTNB, VSTM2A

## peripheral nervous system neoplasm
A nervous system cancer that is located_in the peripheral nervous system. (Human Disease Ontology, DOID_1192)
Genes: PRL, BARD1, LMO1, HACE1, LIN28B, HSD17B12

## vascular dementia
A dementia that involves impairments in cognitive function caused by problems in blood vessels that feed the brain. (Human Disease Ontology, DOID_8725)
Genes: SYK

## female reproductive organ benign neoplasm
Genes: SLK, TNRC6B, BET1L, IGF1

## stomach cancer
A gastrointestinal system cancer that is located_in the stomach. (Human Disease Ontology, DOID_10534)
Genes: PRKAA1, ZBTB20

## ischemic bone disease
A bone disease that results_in an interruption of blood supply located_in bone. (Human Disease Ontology, DOID_0080008)
Genes: CYP2C8

## large intestine cancer
An intestinal cancer that effects the long, tube-like organ that is connected to the small intestine at one end and the anus at the other. (Human Disease Ontology, DOID_5672)
Genes: TAC1, ITGA1

## stomach disease
A gastrointestinal system disease that is located_in the stomach. (Human Disease Ontology, DOID_76)
Genes: SUCNR1, BNIP1, SIK3, TCF21


Collection: DISEASES Experimental Gene-Disease Association Evidence Scores
